Gene list: GCIY
Species: Homo sapiens
Database: Harmonizome dataset CCLE Cell Line Gene CNV Profiles
Description: A immortal human stomach-derived cell line cell that has the characteristics: Stomach cancer (Borrmann IV). Mutin, CA19-9, CEA, alphafetoprotein positive Cell growth is slow. (Cell Line Ontology, CLO_0050793)
Set type: cell line
Association: gene-cell line associations by copy number variation of gene across cell lines
Measurement: copy number variation by microarray

High copy number (1663):
NKAIN2, HDDC2, AZIN1, TPD52L1, ODF1, ZNF706, MIR548A3, MIR5680, UBR5, TUBD1, RRM2B, RNF217-AS1, GRHL2, NCALD, DTX1, LINC00626, FUZ, MIR4749, PTOV1-AS1, MED25, PTOV1, PNKP, SIGLEC16, SIGLEC11, FAM76A,
IFI6, FGR, PPP1R8, SCARNA1, STX12, AHDC1, NAPSA, MIR4751, ATF5, DPT, SIGLEC8, CD33, SIGLECL1, SIGLEC17P, KLK4, KLK2, SIGLEC7, CTU1, KLK8, KLK9, KLK12, KLK10, KLK11, KLK5, KLK6,
KLK7, KLKP1, KLK3, SNORD88A, SNORD88B, KLK1, ACP4, C19orf48P, SNORD88C, TMEM277P, GPR32, RNF217, PKD1P1, LOC100422737, NTN5, DBP, CA11, SPHK2, RPL18, HSD17B14, KCNJ14, SPACA4, SACK1E, FTL, SYNGR4,
BCAT2, KDELR1, BAX, CYTH2, GRWD1, NTF4, LIN7B, CGB8, CGB5, CGB7, CGB1, CGB2, SNAR-G1, SNAR-G2, CGB3, LHB, HRC, RUVBL2, C19orf73, LMTK3, TRPM4, GRIN2D, FUT2BP, PPFIA3, GYS1,
DHDH, NUCB1, KCNA7, SNRNP70, MYBPC2, LRRC4B, ASPDH, JOSD2, SYT3, KCNC3, EMC10, NR1H2, POLD1, GARIN5A, SPIB, SNAR-F, C19orf81, MYH14, CLEC11A, SHANK1, AP2A1, ZNF473, ADM5, CPT1C, MIR5088,
IRF3, RRAS, SCAF1, ZNF226, ZNF221, ZNF155, ZNF284, ZNF222, ZNF223, LOC100379224, ZNF225, ZNF224, ZNF234, ZNF45, LOC100505715, ZNF404, FCN3, SYTL1, CD164L2, MAP3K6, LOC644961, TMEM222, WDTC1, GPR3, THEMIS2,
RPL21P28, NAPSB, ETHE1, ZNF428, SRRM5, ZNF575, ZNF576, CADM4, IRGC, LYPD3, PHLDB3, ZNF283, PLAUR, IRGQ, PINLYP, XRCC1, RRN3P1, TBC1D17, AKT1S1, MIR4750, IGLON5, CLDND2, C19orf84, VSIG10L, ETFB,
NKG7, LIM2, SIGLEC10, LOC100129083, NUP62, IL4I1, CDR2, CEACAM18, MIR125A, MIR99B, MIRLET7E, SPACA6, ZNF610, ZNF766, MIR643, ZNF480, ZNF473CR, PPL, LINC01530, KIR2DL1, MIR4324, MIR150, SNORD32A, SNORD34, SNORD33,
RPL13A, RPS11, SNORD35A, SNORD35B, SLC17A7, GFY, PIH1D1, KASH5, ALDH16A1, PTH2, FLT3LG, FAM234A, ARHGDIG, RGS11, HAS1, LUC7L, FPR1, RGS5, PDZD9, UQCRC2, PRG1, CD177, TEX101, SNAR-D, SNAR-B2,
SNAR-B1, BCL2L12, PRMT1, IZUMO2, SIGLEC12, SIGLEC6, MOSMO, ZNF175, VWA3A, SIGLEC9, KLK13, KLK14, SULT2A1, LIG1, SNAR-C3, SNAR-A2, TPRX1, SNAR-A12, CRX, CARD8-AS1, SNAR-C5, SNAR-C4, SNAR-C1, SNAR-C2, SNAR-A1,
SNAR-A13, ZNF114, EMP3, CABP5, PLA2G4C, TMEM143, ODAD1, RASIP1, MAMSTR, FUT1, FGF21, PPP1R15A, IZUMO1, PLEKHA4, FUT2, KCNN4, SMG9, LYPD5, ELSPBP1, BSPH1, GATA6, TSKS, PRRG2, PRR12, SELENOW,
EHD2, NOSIP, ZNF230, VRK3, ZNF880, ZNF528, PNMA8B, PNMA8A, CCDC8, EEF2K, PPP2R1A, B9D2, EXOSC5, TMEM91, BIRC8, FAM90A27P, ZNF137P, ZNF701, ZNF83, STAU2, NAGPA, SEC14L5, ERICH4, B3GNT8, BCKDHA,
DMAC2, CEACAM7, LYPD4, DMRTC2, ARHGEF1, RPS19, CD79A, NOMO3, CEACAM5, NOMO2, TEAD2, DKKL1, CD37, SLC6A16, CYP2F1, CYP2A13, CYP2G1P, PAFAH1B3, MEGF8, CIC, TMEM145, PRR19, CNFN, LIPE, CXCL17,
PDIA2, NME4, PGAP6, DECR2, LOC100134368, AXIN1, RAB11FIP3, ABCC6P1, PSG2, GSK3A, ERF, ZNF526, GRIK5, ZNF574, MIR4323, LOC100505622, DEDD2, POU2F2, RABAC1, ATP1A3, PSG7, HNRNPUL1, CCDC97, TGFB1, AXL,
PSG11, MRPL28, CEACAM3, ERCC2, KLC3, TULP2, CKM, PPP1R13L, NKPD1, BLOC1S3, EXOC3L2, TRAPPC6A, MARK4, CLASRP, APOC2, GEMIN7, ZNF296, PPP1R37, CLPTM1, APOC4-APOC2, RELB, APOC4, APOC1, APOC1P1, CBLC,
BCAM, CARD8, KIR3DL1, ZNF845, ZNF765, ZNF525, ARHGAP35, TMEM160, MIR3190, MIR3191, ZC3H4, BBC3, SNAR-E, MEIS3, BICRA, C5AR2, C5AR1, CCDC9, INAFM1, DHX34, SAE1, AP2S1, NPAS1, KPTN, ZNF541,
PTGIR, DACT3, GNG8, DACT3-AS1, CALM3, PRKD2, MIR320E, FKRP, STRN4, PPP5D1P, SLC1A5, CYP2S1, FCAR, ZNF808, NAPA-AS1, ZNF534, NAPA, CEACAM6, VN1R4, VN1R2, ZNF677, LILRP2, LILRB4, LILRB1, SIGLEC5,
ZNF611, ZNF600, ZNF320, CEACAM4, CEACAM21, PSG9, NCR1, NLRP7, FPR2, FCGRT, CYP2B6, CEACAM8, CEACAM1, MIA-RAB4B, RAB4B-EGLN2, EGLN2, RAB4B, MIA, NUMBL, COQ8B, ITPKC, ACTMAP, SNRPA, PSG3, RCN3,
CYP2A6, LOC647323, DPPA2P3, PSG6, PSG1, ZNF134, ZNF530, ZNF154, ZNF671, ZNF551, ZNF586, ZNF776, TMEM86B, PPP6R1, HSPBP1, ZNF180, IGSF23, MIR4531, PVR, APOE, TOMM40, CEACAM19, CEACAM16, NECTIN2, BCL3,
NLGN3, NONO, FOXO4, SNX12, ITGB1BP2, IL2RG, MED12, GJB1, CXorf65, ZMYM3, ZNF233, ZNF227, ZNF112, ZNF235, SLC8A2, PPM1N, VASP, FOSB, OPA3, RTN2, PPP5C, ZNF836, DKFZP434J0226, IGFL1, NANOS2,
IGFL3, IGFL2, NOVA2, IGFL4, ZNF578, CCDC61, MIR769, PGLYRP1, HIF3A, ZNF816, ZNF702P, ZNF160, ZNF577, ZNF613, ZNF415, ZNF347, ZNF211, ZSCAN4, PEG3-AS1, PEG3, ZNF667-AS1, ZNF471, MIMT1, EPS8L1, ZNF304,
TRAPPC2B, ZNF547, ZNF543, ZNF548, ZNF749, ZNF17, VN1R1, ZNF460, LILRA1, UBE4B, ZNF416, ZIK1, ZNF419, ZNF772, ZNF773, ZNF550, ZNF417, SHISA4, TIMM17A, IPO9, LMOD1, FKBP1AP1, ZNF587B, ZNF587, ZNF814,
ZNF552, ZNF544, LINC00339, TEX19, UTS2R, CD7, ZNF329, SECTM1, ZNF274, TPM3P9, NLRP2, ZSCAN1, ZNF135, ZSCAN18, FPR3, TNNT1, PTPRH, DNAAF3, SYT5, TNNI3, NLRP5, ZNF835, SMIM17, ZIM2, ZNF628,
NAT14, SHISA7, UBE2S, ISOC2, GP6, PSG4, ZNF8, MIR4754, TMEM150B, ZNF497, A1BG-AS1, A1BG, ZSCAN22, BRSK1, RPL28, ZNF837, IL11, RDH13, KMT5C, COX6B2, TMEM238, GARIN5B, TMEM190, ZFP28, LILRA2,
KIR3DX1, LAIR2, LOC100128398, LOC284344, ZSCAN5B, GALP, ZNF444, RNPEP, ZNF667, LOC646862, ZNF584, ERCC1, POLR1G, SKINT1L, KLK15, ZNF229, CEACAM20, SLC27A5, ZBTB45, ZNF132, HELLS, AURKC, ZNF805, MIR330, EML2-AS1,
GIPR, EML2, MIR642B, MIR642A, FBXO46, GPR4, SNRPD2, LOC388553, DMWD, QPCTL, SIX5, DMPK, SYMPK, RSPH6A, FOXA3, IRF2BP1, MYPOP, ZNF649, NLRP8, CEACAM22P, ZIM3, DUXA, USP29, PSG8, ZNF256,
VSTM1, OSCAR, TARM1, C19orf18, ZNF606, NARF, CYBC1, HEXD, ZNF470, ZNF813, ZNF761, CDC42, PCAT19, PSG5, ZNF616, ZNF841, ZNF614, NDUFA3, TFPT, SSC5D, SBK2, SBK3, HNRNPA1P10, TMC4, PRPF31,
CNOT3, LENG1, MBOAT7, ZNF579, FIZ1, TSEN34, LAIR1, LILRA4, LILRB5, LILRA5, LILRB2, KIR3DL3, CYP2B7P, ZNF324B, ZNF324, ZNF446, GPR37L1, ZNF787, ZNF350, ZNF71, CENPBD2P, ZNF542P, ZNF582-DT, ZNF583, NLRP13,
ZNF582, ZNF418, VCAM1, GPR88, LINC01349, KIR2DL3, CHMP2A, TRIM28, UBE2M, MZF1, LOC100131691, TBC1D12, ZNF264, CELA3A, ZNF665, AMY2A, ZNF816-ZNF321P, ZNF321P, PTPN7, ARL8A, POLR3E, KIR2DL4, PPP1R12C, MYADM, CACNG8,
CACNG6, MIR935, ZNF549, OGFOD3, DPRX, LOC284379, MIR1323, MIR498, MIR512-2, MIR512-1, MIR523, MIR525, MIR520C, MIR520A, MIR521-2, MIR519D, MIR526A1, MIR524, MIR520F, MIR520E, MIR517A, MIR517B, MIR520B, MIR518C, MIR518B,
MIR518F, MIR526B, MIR1283-1, MIR519E, MIR519C, MIR515-1, MIR515-2, MIR520G, MIR520D, MIR516B1, MIR518A2, MIR517C, MIR518D, MIR522, MIR521-1, MIR518A1, MIR519A1, MIR527, MIR520H, MIR516A1, MIR518E, NLRP4, NLRP11, ZNF865, ZNF524,
CYP2A7, ZNF784, CCDC106, ZNF581, ZNF580, U2AF2, RPS9, MIR4752, MIR5188, UBC, BLVRB, CACNG7, SERTAD3, CDC42EP5, LENG9, LENG8, PTPRVP, TTYH1, ZSCAN5A, CDC14A, LTBP4, NOP53, SNORD23, ZNF432, ZNF28,
SLC16A3, CSNK1D, ZNF615, PRKCG, ZNF468, ZNF331, MIR1283-2, MIR519B, MIR516B2, MIR526A2, MIR516A2, MIR519A2, CD300LG, FAM215A, LILRA3, HIPK4, PRX, SERTAD1, PLD3, LINC00662, MIR4774, SHKBP1, ZNF829, FOSL2, WASF2,
CASC8, MIB1, LRIG2, NLRP12, MIR372, MIR373, MIR371B, MIR371A, LOC100289650, PPY, AAK1, PYY, ELOVL4, TTK, TBKBP1, TBX21, EPN1, KPNB1, NPEPPS, LOC100505716, C19orf47, MIR641, CCNP, TTC9B, AKT2,
LGR6, SH3BGRL2, VRK2, PSG10P, LRFN3, HCST, TYROBP, NFKBID, NPHS1, APLP1, KIRREL2, SPTBN4, ZNF345, GMCL1, ZNF567, ZNF790-AS1, ZNF790, MEX3A, RAB25, LAMTOR2, POU5F1B, LOC728752, AKR7A2P1, ZNF260, LOC643441,
CLIP3, ALKBH6, SYNE4, SDHAF1, MPP2, RXFP4, MRPL10, OSBPL7, SCRN2, LRRC46, SP6, LINC03103, LILRB3, ZNF566, LOC644189, ZFP82, MPP3, MEOX1, SOST, DUSP3, TSLIG3C, RASGRP4, CFAP97D1, MAP3K10, ETV4,
FAAP24, RRN3P3, MARVELD1, ARHGAP33, ANKRD2, C10orf62, NLRP9, PRODH2, ZNF382, ZNF461, ZNF568, FFAR3, ZNF420, SLC16A1, CEP89, ZNF850, UBQLN4, SSR2, LMNA, ANXA4, PROSER3, LIN37, HSPB6, U2AF1L4, PSENEN,
IGFLR1, AKAP13, THAP8, ZFAND3, GOLGA7B, CRTAC1, LINC01621, ARHGEF2, ZNF573, EIF3K, MAP4K1, KCTD15, LSM14A, LILRA6, SPRED3, GGN, PSMD8, RYR1, ZNF529, WNT2B, MIR4256, GPATCH1, RHPN2, POLR2I, TBCB,
CAPNS1, SFRP5, ZFYVE27, UBTD1, PI4K2A, MORN4, HOGA1, ST7L, CEBPG, PEPD, CEBPA-DT, LGALS4, SP2, CDK5RAP3, PNPO, PRR15L, MIR152, COPZ2, PREPL, PPM1B, SLC3A1, LOC400684, ZNF507, CAPZA1, TAFA3,
RHOC, MOV10, PPM1J, KMT2B, CAT, ABTB2, KRTDAP, DMKN, TMEM147, LOC100506469, GAPDHS, SBSN, LGALS7B, CAPN12, LGALS7, LOC284412, ZNF383, ZNF585B, CEBPA, ZNF585A, UPK1A, UPK1A-AS1, ETV2, ZBTB32, COX6B1,
HAUS5, RBM42, SLC7A10, WDR87, LOC644554, ZFP30, ZNF781, ZNF571, ZNF607, LRP3, LOC100631378, MIR1203, SNX11, CHST8, SUPT5H, DLL3, TIMM50, LGALS13, EID2B, LOC100129935, EID2, SELENOV, LINC00665, NUDT19, ANKRD27,
RGS9BP, PDCD5, CRYBG1, KCNK6, YIF1B, C19orf33, CATSPERG, PPP1R14A, SPINT2, DPF1, FBL, NEFL, NEFM, TDRD12, AVPI1, FFAR2, PAGE4, UQCRFS1, SIPA1L3, HNRNPL, RINL, ECH1, SLC7A9, CBX1, NFE2L1,
STK39, MAGI3, MYC, ELF5, WDR88, WDR62, RPS5, ATP4A, BABAM2, ACTN4, MIR21, ZNF540, ZNF571-AS1, ZNF793, ZNF570, LEUTX, DYRK1B, MYH16, KPNA7, PLEKHG2, RPS16, QRSL1, RTN4IP1, LGALS14, CLC,
LGALS17A, LGALS16, ZNF780B, ZNF780A, ZNF546, PSMC4, LOC100128682, MIR502, MIR188, MIR501, MIR532, MIR362, MIR500A, MIR500B, MIR660, USP27X-DT, USP27X, SIRT2, SULT2B1, FBXO17, MRPS12, SARS2, NFKBIB, CCER2, FBXO27,
ZNF302, ACP7, DPY19L3, PDCD2L, GPI, LOC100505835, LINC00906, POP4, HPN, FXYD3, ZNF792, SCN1B, GRAMD1A, FXYD7, FXYD1, LGI4, HPN-AS1, ZNF875, FAM187B, FXYD5, TSHZ3, LOC100190986, NPIPB3, OR52N1, SMG1P3,
SLC7A5P2, SCGB1B2P, WTIP, HAMP, USF2, CLCN5, UBA2, MIR5196, CD22, FFAR1, EHF, SCGB2B2, SCGB2B3P, PAK4, SYCN, NCCRP1, MIR4486, NAV2-AS4, CSRP3, E2F8, NAV2-AS5, MRGPRX2, ZDHHC13, C19orf12, ZFP14,
ZNF569, ZNF527, LSR, SMURF1, MAG, PTPN5, IFNL3, LINC00904, SAMD4B, MIR4530, ZFP36, MED29, PAF1, LOC400685, IFNL2, GMFG, LRFN1, VSTM2B, DPYSL4, KCTD9, DOCK5, ZNF599, ZNF181, MIR4694, LOC100126784,
ZNF30, PHTF1, SYT6, TRIM33, PLEKHF1, CDCA2, TMEM86A, GNRH1, ZNF536, DBX1, STK32C, IFNL1, PWWP2B, LINC02870, FARS2, JAKMIP3, RIPPLY1, CLDN2, LYRM1, BCAS2, DENND2C, SPTY2D1, MISFA, TSG101, LDHAL6A,
UEVLD, IGSF22, TPH1, DCLRE1B, BCL2L15, PTPN22, OLFML3, AP4B1, RSBN1, AP4B1-AS1, HIPK1, FCGBP, LDHC, ZP2, LDAF1, LRRC27, TPSG1, CACNA1H, ANKS4B, ABCA15P, CRYM, TPSB2, TPSAB1, TSR3, BAIAP3,
GNPTG, UBE2I, TPSD1, WDR45B, C1QTNF8, MRGPRX3, SAA3P, SAA1, HPS5, CTTNBP2NL, LOC284395, KCNC1, MPG, MYOD1, MIR1343, APIP, INPP5A, THUMPD1, SSTR5-AS1, SSTR5, MRGPRX4, LOC494141, SAA2-SAA4, SAA4, SAA2,
DNAH3, SERGEF, SOX8, SAAL1, LMF1, PLEKHM1P1, CRAMP1, ZNF511, TUBGCP2, ADAM8, VENTX, MIR202, KNDC1, UTF1, ADGRA1, UNKL, IGSF6, METTL9, FOXK2, GTF2H1, KCNJ11, ABCC8, SLC6A5, SRBD1, PDHX,
NCR3LG1, TBC1D8B, DCUN1D3, SKAP1, USH1C, LDHA, OR52N5, OR7E14P, HTATIP2, LOC81691, TMEM204, MIR3177, JPT2, CALY, FUOM, PRAP1, UQCC4, CCDC78, CIAO3, METRN, HAGHL, ANTKMT, PRR25, GNG13, MIR662,
CHTF18, CCNE1, NUCB2, RPUSD1, PIK3C2A, RPS13, ACSM3, ERI2, URI1, PTPRM, SNX29P1, ZKSCAN2, FRG2B, POLR3K, ARHGAP27P1, SUSD1, PRKCE, IFT140, MIR3944, ECHS1, PAOX, CCDC154, CLCN7, ERLEC1, CHAC2,
PRMT3, FBXL16, NAGPA-AS1, PRSS27, C11orf58, MSLN, OR2C1, MTRNR2L4, ZNF174, ZSCAN32, NAA60, ZNF597, C16orf90, MIR4668, HAPSTR1, GP2, UMOD, SNORD60, MIR3180-5, RAB26, MIR4516, NHLRC4, FANCF, PDILT, DDX5,
LOC554206, AQP8, LCMT1-AS2, LCMT1, OR56A1, NLRC3, SLC2A3, PIGQ, MIR3682, GPR75, PSME4, MIR3176, PRR35, MIR5587, LINC00235, CAPN15, SLC17A6, TELO2, PTX4, HAGH, IGFALS, SPSB3, NUBP2, MIR1225, SNRNP25,
ACSM1, EME2, MRPS34, NME3, UGCG, TMEM186, GPR75-ASB3, WFIKKN1, METTL26, MCRIP2, WDR90, ASB3, RHBDL1, RHOT2, JMJD8, WDR24, STUB1, MAPK8IP3, ANO5, ALG1, EEF2KMT, NTN3, TEDC2, TBC1D24, C16orf89,
OR52L1, PLEKHA7, MIR3178, PKD1, ATP6V0C, AMDHD2, CEMP1, ABCA17P, CCNF, MEFV, OR1F2P, ZNF200, OR1F1, IFT38, TIGD7, ZNF263, ZNF75A, LINC00921, PMM2, CARHSP1, NPRL3, ZKSCAN1, SLC2A14, RPS27A, MTIF2,
PRORSD1P, MLST8, TRAF7, CASKIN1, SNORA64, SNHG9, SNORA10, SNORA78, RPS2, MSRB1, RPL3L, NDUFB10, ZNF598, GFER, NHERF2, NPW, SYNGR3, NTHL1, TBL3, NOXO1, RNF151, HS3ST6, FAHD1, LINC00254, CEP95,
ARHGAP17, ARL6IP1, RPS15A, MEIOB, OR56A4, CCDC179, SLX4, SVIP, GAS2, DNASE1, RHBDF1, CHP2, OR56A3, OR56A5, ERN2, PLK1, UBFD1, NDUFAB1, DCTN5, PALB2, OR52E6, OR52N2, BRICD5, DNASE1L2, E4F1,
ECI1, PGP, CLHC1, ABAT, OTOA, TMEM114, METTL22, ZSCAN10, ZNF213, ZNF205-AS1, ZNF205, PRSS21, SRRM2, ELOB, PRSS33, PRSS41, FLYWCH2, ZG16B, PRSS30P, KREMEN2, FLYWCH1, SRRM2-AS1, TSPYL6, RAB40C, ACSM2A,
AZGP1P1, AZGP1, GPR139, PRSS22, RBBP6, SMG1, SOCS6, GDE1, SMURF2, TNRC6A, SLC5A11, FHOD3, TMC7, COQ7, TMC5, EARS2, GGA2, CLEC19A, USP31, HS3ST2, ACSM2B, DNAJB12, CAND1, MOCOS, GJC3,
TRIM4, OR2AE1, MIR4717, MIR3677, MIR940, RNPS1, ABCA3, MICU1, BAIAP2, CACNG3, TSC2, PDE4B, MIR5692C2, CYP3A43, CYP3A4, GRXCR2, KNOP1, TNFRSF12A, HCFC1R1, CLDN9, CLDN6, PAQR4, PKMYT1, GREP1, LOC100128770,
BICDL2, THOC6, MMP25, IL32, ACSM5, NAV2, HBM, HBA1, HBA2, HBQ1, SCNN1B, ERVV-1, ERVV-2, TGOLN2, OR56B1, ANAPC16, RTN4, CCP110, ITPRIPL2, TRIM34, OR52N4, COG7, UBQLN3, UBQLNL, OR52H1,
NOTCH2NLA, ZNF267, CREBBP, PON2, PON3, SYT17, TRAP1, ASB4, SCNN1G, ARMC5, ZNF843, COX6A2, TGFB1I1, SLC5A2, GTF3C1, ITGAD, CHMP6, RPL23AP32, BAIAP2-DT, OR52B6, TMEM225B, CYP3A5, ZSCAN25, CYP3A7, CYP3A7-CYP3A51P,
ZNF655, MIR338, MIR1250, MIR657, MIR3065, ZBED8L, VPS35L, PRELID2, SOX6, SH3RF2, IL21R-AS1, TRIM5, IL4R, TRIM22, CALCB, DDIT4, ASCC1, XYLT1, USP7, GPRC5B, AHSP, YBX3P1, RUSF1, PRB2, ITGAX,
ITGAM, CIMIP6, HS3ST4, MIR4299, KCMF1, RETSAT, ELMOD3, CAPG, FLJ21408, IL21R, ADCY9, PTH, KRABD5, SPRN, BCKDK, PYDC1, PRSS8, PYCARD, FUS, PRSS36, KAT8, TRIM72, TCF7L1, CALCA, CYP2R1,
SFTPB, CLUHP3, INSC, SMIM22, ROGDI, RNU6-16P, VAMP8, CORO7-PAM16, CORO7, PAM16, VASN, EMP2, SH2D6

Low copy number (535):
COLGALT1 QKI C10orf55 ADK ANKRD11 VCL EPHA4 STS PLAU AP3M1 CAMK2G GATAD2A TXNL4B PRPF39 CUL1 MIA2 LOC100288846 PMFBP1 ANKRD17 MIR185 PLA2R1 AGK METAP1D ZFHX4 DHODH
MARCHF7 MIR4767 DLX1 HAT1 ITGB6 CD302 RUFY3 RHOJ FGF9 RBMS1 SLC71A3P GFUS DHX38 EZH2 LARP4 GALK2 MIR4716 NDUFAF4P1 GPBP1 ACTBL2 PAWR MIPEPP3 NDUFS4 PLPP1 FST
RNF138P1 SNX18 ANKRD55 DDX4 MIR5687 MIR449A MIR449C MIR449B GPX8 IL6ST MCIDAS MIR581 CCNO IL31RA MTREX DHX29 HSPB3 GZMK GZMA ESM1 TIAM2 LOC100287036 AGAP11 CDC20B FBXO33
PKD1L3 CLSTN1 MZT2B MIR4514 MESD TLNRD1 NEIL3 LY75-CD302 LY75 TSPAN13 FOXJ3 LOC441454 SETD9 MIER3 TANK HP B3GAT2 NRG3 HPR CERS6 SLC12A2 KPNA3 FHIT ARVCF GOLGA8B
FLNB MAP3K1 SLC38A9 ARL15 SLC12A2-DT TANGO2 OR11H2 METTL2B SPATA21 OR4Q3 RAP1GAP2 CCNK CCDC85C GPR183 GPR18 CAPN14 PLA2G6 FAM185A PDE4D HOXB6 HOXB-AS3 HOXB1 MIR10A HOXB5 HOXB2
HOXB4 HOXB3 TUBA3E UBAC2 GOLGA8A RYR2 VMP1 MC3R CIMIP1 EMB PUDP PPP4R1L SUMO1P1 ZNF217 FAM209B GCNT7 FAM209A RTF2 CSTF1 CASS4 AURKA MIMS2 DCLK1 HELZ2 RGS19
TCEA2 LKAAEAR1 SOX18 C20orf204 MIR941-4 MIR941-2 MIR941-1 MIR941-3 ZNF512B MIR1914 SAMD10 PRPF6 UCKL1 UCKL1-AS1 MIR647 TPD52L2 ABHD16B MIR4273 PFDN4 TFAP2C CXADRP2 SALL4 ZFP64 SPO11 MTRNR2L3
NPBWR2 OPRL1 FNDC11 PTK6 SRMS CBLN4 ARHGAP19 STMN3 PPDPF ZBP1 GNAS MIR298 MIR296 GNAS-AS1 TNFRSF6B SLC25A21 ZGPAT LIME1 SLC2A4RG NPEPL1 STX16 STX16-NPEPL1 RAB22A RBM38 LINC01060
LOC100506384 NELFCD EEF1A2 MIR4532 PMEPA1 PCK1 MIR3194 MIR4325 CTCFL CEBPB SPATA2 TRERNA1 DNAJC5 PEDS1-UBE2V1 PEDS1 UBE2V1 ARFRP1 PPP6R3 DPM1 KCNG1 MOCS3 MIR645 BCAS4 RIPOR3 PARD6B
FAM86B1 APCDD1L LOC642846 RAE1 DPH6-DT RTEL1-TNFRSF6B RTEL1 COL20A1 ARFGAP1 MIR4326 BMP7 FLJ16779 MIR124-3 CHRNA4 YTHDF1 MIR3196 BIRC7 NKAIN4 FAM217B PPP1R3D SYCP2 EDN3 CTSZ ATP5F1E ZNF831
KCNQ2 SLC25A19 MIR4533 RNF114 MIR4758 MIF4GD GGA3 MRPS7 LOC100287042 FAM95A CABLES2 RPS21 RBBP8NL LINC00029 LINC01056 MIR1257 ADNP VAPB DOK5 CYP24A1 MRGBP OGFR ZFAS1 SNORD12 SNORD12C
SNORD12B MIR646HG CDH26 CCBE1 SLMO2-ATP5E PRELID3B TUBB1 CMIP SLC9A8 MIR133A2 SLCO4A1-AS1 SLCO4A1 DPH3P1 TCFL5 COL9A3 CASKIN2 TSEN54 TMEM94 MIR3678 LLGL2 JMJD6 SRSF2 METTL23 MIR636 ST6GALNAC1
ST6GALNAC2 NUP85 PSMA7 SUMO2 HRH3 ADRM1 LAMA5 ANKRD20A8P BHLHE23 TEKT4 LOC442028 ARMC7 NT5C ZNFX1 SETD7 KCNB1 MIR1233-1 MIR1233-2 TENM1 GID8 SLC17A9 MAL PRPSAP1 RHBDF2 UBALD2
SNORD1A SNHG16 SNORD1B SNORD1C AANAT SPHK1 LSM14B MTG2 TRAK1 FBF1 JPT1 MACROD2 SLC16A5 APCDD1L-DT KCNIP3 PROM2 B4GALT5 LINC00659 SHISA6 ATP9A RAB33B PINX1 TSPY1 TSPY8 TTTY20
CRMA MIR1-1 DIDO1 GRB2 FOXJ1 SMIM5 RECQL5 MXRA7 CYGB PRCD UBE2O OSBPL2 TRIM47 ERLN TRIM65 MRPL38 ZACN EVPL CDK3 GALR2 FAM197Y5 FAM197Y2 USP9X ZNF2 ZNF514
MRPS5 GATA5 GSTTP2 EXOC7 GMDS ARHGAP19-SLIT1 MIR1-1HG RNF157-AS1 RNF157 TRIM43 H3-3B SS18L1 SNAI1 TRIM43B SAP30BP UNC13D PCMTD2 TTTY22 PTPN1 ACOX1 TEN1-CDK3 TEN1 FAHD2A SNHG20 SCARNA16
TSHZ2 PTGIS POTEH STARD7 STARD7-AS1 SNRNP200 ASTL CIAO1 TMEM127 DUSP2 ITPRIPL1 GPAT2 ADRA2B FAHD2CP PCNX2 ARID5A NEURL3 NFATC2 MIR4738 UNK QRICH2 MFSD11 NF1P2 WBP2 SRP68
NCAPH MID1 HEXIM2 HEXIM1 MIR3127 CNNM4 ANKRD39 ANKRD23 CNNM3 LMAN2L MAGI1 FER1L5 KANSL3 GALK1 MYO15B C1QL1 NEK6 LOC63930 HIGD1B ACBD4 SEMA4C FAM178B ITGB4 GPR52 NALF1
DNAAF19 GFAP GJC1 EFTUD2 KIF18B TSPY4 TSPY3 ZNF717 NMT1 DCAKD NXN ADAM11 FAM90A2P CWF19L2 ELF3 KSR2 TBX2 LINC02875 NUTM2G TBX4 NACA2 NTSR1 LINC01126 ZFP36L2 DBF4B
TMEM101 NAGS CHCT1 PHACTR3 IGF2BP2-AS1 APPBP2 SEC14L1 MEIOC CCDC43 ITGA2B G6PC3 HDAC5 LSM12 UBTF ATXN7L3 TMUB2 ASB16-AS1 ASB16 VCX THEM6 LYPD2 SLURP1 CYP11B1 LY6E CYP11B2
LY6S-AS1 LY6E-DT SENP2 LY6H CACNG5 RPH3AL ZNF696 MAFA ZFP41 GLI4 FZD2 HROB APOH GRN SLC25A39 FAM171A2 COX11 RUNDC3A SLC4A1 NRBP2 PUF60 CCDC166 LINC02878 MIR4664 SACK1H
MAPK15 ZNF707 AGBL1 ARC GML PSCA LY6K LOC100288181 IGF2BP2 PPM1D
